Set: PMC7877913-elife-59629-supp1.xlsx-CG SO2SD rMSN 3 00-MAR List 54 Out Of 221 IRF1
Species: Homo sapiens
Database: Enrichr library Rummagene transcription factors
Study: PMC7877913
Set type: gene sets mined from supplementary tables of open-access papers
Resource: https://rummagene.com/

Genes (56):
- ACVR1B (activin A receptor type 1B)
- AKT1 (AKT serine/threonine kinase 1)
- ATM (ATM serine/threonine kinase)
- BRAF (B-Raf proto-oncogene, serine/threonine kinase)
- BRCA1 (BRCA1 DNA repair associated)
- CEBPA (CCAAT enhancer binding protein alpha)
- CTNNB1 (catenin beta 1)
- CUL3 (cullin 3)
- DDX3X (DEAD-box helicase 3 X-linked)
- DNMT3A (DNA methyltransferase 3 alpha)
- EGFR (epidermal growth factor receptor)
- EIF1AX (eukaryotic translation initiation factor 1A X-linked)
- EIF1AY (eukaryotic translation initiation factor 1A Y-linked)
- EP300 (EP300 lysine acetyltransferase)
- ERBB2 (erb-b2 receptor tyrosine kinase 2)
- ERBB3 (erb-b2 receptor tyrosine kinase 3)
- ERBB4 (erb-b2 receptor tyrosine kinase 4)
- EZH2 (enhancer of zeste 2 polycomb repressive complex 2 subunit)
- FBXW7 (F-box and WD repeat domain containing 7)
- FGFR2 (fibroblast growth factor receptor 2)
- FGFR3 (fibroblast growth factor receptor 3)
- FLT3 (fms related receptor tyrosine kinase 3)
- FOXA1 (forkhead box A1)
- H3C13 (H3 clustered histone 13)
- H3C14 (H3 clustered histone 14)
- H3C15 (H3 clustered histone 15)
- HRAS (HRas proto-oncogene, GTPase)
- IDH1 (isocitrate dehydrogenase (NADP(+)) 1)
- IDH2 (isocitrate dehydrogenase (NADP(+)) 2)
- JAK1 (Janus kinase 1)
- KDM5C (lysine demethylase 5C)
- KEAP1 (kelch like ECH associated protein 1)
- KIT (KIT proto-oncogene, receptor tyrosine kinase)
- KRAS (KRas proto-oncogene, GTPase)
- MAP2K1 (mitogen-activated protein kinase kinase 1)
- MAX (MYC associated transcriptional regulator X)
- MTOR (mechanistic target of rapamycin kinase)
- NFE2L2 (NFE2 like bZIP transcription factor 2)
- NRAS (NRAS proto-oncogene, GTPase)
- PIK3CA (phosphatidylinositol-4,5-bisphosphate 3-kinase catalytic subunit alpha)
- PPP2R1A (protein phosphatase 2 scaffold subunit Aalpha)
- PPP6C (protein phosphatase 6 catalytic subunit)
- PTPN11 (protein tyrosine phosphatase non-receptor type 11)
- RAC1 (Rac family small GTPase 1)
- RHOA (ras homolog family member A)
- RUNX1 (RUNX family transcription factor 1)
- SMAD4 (SMAD family member 4)
- SMARCA4 (SWI/SNF related BAF chromatin remodeling complex subunit ATPase 4)
- SMC1A (structural maintenance of chromosomes 1A)
- SPOP (speckle type BTB/POZ protein)
- TBX3 (T-box transcription factor 3)
- TCF12 (transcription factor 12)
- TGFBR2 (transforming growth factor beta receptor 2)
- TP53 (tumor protein p53)
- U2AF1 (U2 small nuclear RNA auxiliary factor 1)
- ZFP36L2 (ZFP36 like 2 zinc finger CCCH-type)
